CHEMBL1224483
Homo sapiens, DSigDB

Evidence: ChEMBL activity

Targets (1):
- ATAD5 (ATPase family AAA domain containing 5): Potency 10322.5 nM
